Gene set: PMC11079208__F5
Species: Homo sapiens
Database: Harmonizome dataset PFOCR Pathway Figure Associations 2024
Description: Mapping the function of MicroRNAs as a critical regulator of tumor-immune cell communication in breast cancer and potential treatment strategies (Pathway Figure Optical Character Recognition, )
Study: PMC11079208
Link: https://pfocr.wikipathways.org/figures/PMC11079208__F5.html
Set type: pathway
Association: protein-pathway associations extracted from figures in published literature
Measurement: association by literature curation

Genes (9):
BMP6, FAP, IL6, PDCD4, PTEN, RECK, STAT3, TIMP3, TPM1
